GAD Gene-Disease Associations
Organism: Homo sapiens
Source: Harmonizome
Gene-disease associations curated from genetic association studies

CFH, HTRA1 (angiomatosis; choroidal neovascularization; macular degeneration; disease cluster belonging to disease group vision (Genetic Association Database))
APOB (apolipoprotein b gene polymorphism; disease cluster belonging to disease group other (Genetic Association Database))
ADRB2, IL4, IL4R, TGFB1 (asthma severity; disease cluster belonging to disease group immune (Genetic Association Database))
SLC6A3 (behavioral disorder; disease cluster belonging to disease group other (Genetic Association Database))
JAK2 (thrombocythemia, essential)
TP53 (progression of a prostate carcinoma; disease cluster belonging to disease group cancer (Genetic Association Database))
ACE (angiotensin-converting enzyme gene polymorphism; disease cluster belonging to disease group other (Genetic Association Database))
CFH (macular degeneration; soft drusen; disease cluster belonging to disease group vision (Genetic Association Database))
CNBP (myotonic disorders)
TYR (full-length deletion of the tyrosinase gene; disease cluster belonging to disease group other (Genetic Association Database))
IL1RN, TNFRSF11B (osteoporotic fractures)
GSTM1, GSTP1, GSTT1 (gastrointestinal neoplasms; nervous system diseases; disease cluster belonging to disease group cancer (Genetic Association Database))
APOA5, GCK, LPL (metabolic and cardiovascular traits; disease cluster belonging to disease group cardiovascular (Genetic Association Database))
HFE (hemochromatosis; myelodysplastic syndromes; preleukemia; disease cluster belonging to disease group cancer (Genetic Association Database))
PTPN11 (growth disorders; noonan syndrome; disease cluster belonging to disease group developmental (Genetic Association Database))
CD14 (burns)
IL12B (asthma; bronchial hyperreactivity; hypersensitivity, immediate; disease cluster belonging to disease group immune (Genetic Association Database))
GABRB3 (epilepsy, absence; epilepsy, generalized; disease cluster belonging to disease group neurological (Genetic Association Database))
HLA-DRB1 (autoimmune diseases; lyme disease; disease cluster belonging to disease group immune (Genetic Association Database))
BMPR1A, SMAD4 (intestinal polyposis; The presence of multiple polyps in the intestine. (Human Phenotype Ontology, HP_0200008))
APOE (aneurysmal subarachnoid hemorrhage.; disease cluster belonging to disease group cardiovascular (Genetic Association Database))
EPHX1 (infant birthweight; disease cluster belonging to disease group reproduction (Genetic Association Database))
MT1A (cardiovascular disease and antioxidant enzyme defense; disease cluster belonging to disease group aging (Genetic Association Database))
APOE (dementia; disease progression; disease cluster belonging to disease group psych (Genetic Association Database))
GSTM1, GSTT1 (fatty liver, alcoholic)
DRD2, DRD3, DRD5 (parkinson's disease; bipolar disorder; disease cluster belonging to disease group neurological (Genetic Association Database))
NID1, PLA2G6 (nevi and melanomas; disease cluster belonging to disease group cancer (Genetic Association Database))
ABCB11, G6PC2, GCK, GCKR, MTNR1B (fasting glucose; disease cluster belonging to disease group metabolic (Genetic Association Database))
ADRA2A (irritability hostility impulsivity and memory; disease cluster belonging to disease group psych (Genetic Association Database))
LEP (cardiovascular disease; leptin; disease cluster belonging to disease group cardiovascular (Genetic Association Database))
